Breast_Vegran09_28genes_PandQValues
Homo sapiens, GeneSigDB

Table 3. P-value and q-value for the 28 genes constituting the gene signature

Tissue: Breast
Study organism: Human
Platform: Affymetrix array (custom)
Source paper: PMID 19755993, Table31

Genes (23):
- CDC14A (cell division cycle 14A)
- CEP89 (centrosomal protein 89)
- CTNS (cystinosin, lysosomal cystine transporter)
- FAM114A2 (family with sequence similarity 114 member A2)
- GPR22 (G protein-coupled receptor 22)
- GRHL2 (grainyhead like transcription factor 2)
- LAMA3 (laminin subunit alpha 3)
- MFSD6 (major facilitator superfamily domain containing 6)
- NFE2L1 (NFE2 like bZIP transcription factor 1)
- P2RX1 (purinergic receptor P2X 1)
- PEX19 (peroxisomal biogenesis factor 19)
- PITPNA (phosphatidylinositol transfer protein alpha)
- PPP2CA (protein phosphatase 2 catalytic subunit alpha)
- PRKACA (protein kinase cAMP-activated catalytic subunit alpha)
- PSMD11 (proteasome 26S subunit, non-ATPase 11)
- SENP7 (SUMO specific peptidase 7)
- SENP8 (SUMO peptidase family member, NEDD8 specific)
- SLC30A6 (solute carrier family 30 member 6)
- SLC35A4 (solute carrier family 35 member A4)
- STX1A (syntaxin 1A)
- SYNCRIP (synaptotagmin binding cytoplasmic RNA interacting protein)
- WEE1 (WEE1 G2 checkpoint kinase)
- ZNF146 (zinc finger protein 146)
